protein-containing complex organization
Gallus gallus, Gene Ontology annotations

Any process in which macromolecules aggregate, disaggregate, or are modified, resulting in the formation, disassembly, or alteration of a protein complex.

Identifier: GO:0043933
Synonyms: protein complex subunit organisation; protein complex subunit organization
Parent terms: is a cellular component organization
Child terms with annotated genes: protein-DNA-RNA complex organization (1); nuclear pore organization (11); protein-containing complex disassembly (88); protein-containing complex remodeling (18); intermediate filament polymerization or depolymerization (1); protein-containing complex assembly (727); protein-DNA complex organization (78); protein-lipid complex organization (22); protein-RNA complex organization (143)
Aspect: biological process
Further genes annotated only to more specific terms: 829
Evidence codes: IEA electronic annotation

Genes annotated directly (1):
- CKAP5 (cytoskeleton associated protein 5): involved in, IEA
